Organism: Homo sapiens
Source: miEAA, miRPathDB Reactome mature

microRNAs (31):
hsa-miR-4483 hsa-miR-8078 hsa-miR-6756-5p hsa-miR-3935 hsa-miR-6766-5p hsa-miR-4766-5p hsa-miR-146a-3p hsa-miR-92b-5p hsa-miR-1293 hsa-miR-4507 hsa-miR-6822-3p hsa-miR-3940-5p hsa-miR-5004-3p hsa-miR-98-5p hsa-miR-6748-5p hsa-miR-1238-5p hsa-miR-296-3p hsa-miR-629-5p hsa-miR-6745 hsa-miR-138-5p hsa-miR-6839-3p hsa-miR-8057 hsa-miR-363-5p hsa-miR-760 hsa-miR-6802-5p
hsa-miR-652-3p hsa-miR-1276 hsa-miR-34a-5p hsa-miR-1287-5p hsa-miR-4758-5p hsa-miR-5693

microRNA set: Recognition and association of DNA glycosylase with site containing an affected pyrimidine
